Organism: Homo sapiens
Source: miEAA, GO Annotations indirect mature

microRNAs (121):
- hsa-miR-6771-3p
- hsa-miR-3689a-3p
- hsa-miR-4537
- hsa-miR-450a-1-3p
- hsa-miR-6514-3p
- hsa-miR-4755-5p
- hsa-miR-548d-3p
- hsa-miR-490-3p
- hsa-miR-149-3p
- hsa-miR-6880-5p
- hsa-miR-3148
- hsa-miR-142-3p
- hsa-miR-548bb-3p
- hsa-miR-623
- hsa-miR-3122
- hsa-miR-3913-5p
- hsa-miR-6883-5p
- hsa-miR-548z
- hsa-miR-197-5p
- hsa-miR-3190-5p
- hsa-miR-3689b-3p
- hsa-let-7b-5p
- hsa-miR-4780
- hsa-miR-6785-5p
- hsa-miR-627-3p
- hsa-miR-30c-2-3p
- hsa-miR-26b-5p
- hsa-miR-4464
- hsa-miR-6808-5p
- hsa-miR-4804-3p
- hsa-miR-4514
- hsa-miR-9-5p
- hsa-miR-6854-5p
- hsa-miR-548as-3p
- hsa-miR-1827
- hsa-miR-6811-3p
- hsa-miR-4722-5p
- hsa-miR-7851-3p
- hsa-miR-7106-5p
- hsa-miR-6780a-5p
- hsa-miR-3529-5p
- hsa-miR-124-3p
- hsa-miR-6851-5p
- hsa-miR-6511a-5p
- hsa-miR-4768-3p
- hsa-miR-377-5p
- hsa-miR-6513-5p
- hsa-miR-4786-5p
- hsa-miR-4267
- hsa-miR-6758-5p
- hsa-miR-6799-5p
- hsa-miR-1273h-5p
- hsa-miR-6780b-3p
- hsa-miR-4695-5p
- hsa-miR-548ac
- hsa-miR-590-3p
- hsa-miR-4692
- hsa-miR-5006-3p
- hsa-miR-3926
- hsa-miR-6856-5p
- hsa-miR-6893-5p
- hsa-miR-5186
- hsa-miR-3689d
- hsa-miR-4284
- hsa-miR-942-3p
- hsa-miR-6724-5p
- hsa-miR-30c-1-3p
- hsa-miR-6499-3p
- hsa-miR-379-5p
- hsa-miR-204-5p
- hsa-miR-214-5p
- hsa-miR-6516-5p
- hsa-miR-548s
- hsa-miR-7847-3p
- hsa-miR-6849-3p
- hsa-miR-940
- hsa-miR-455-3p
- hsa-miR-194-5p
- hsa-miR-4470
- hsa-miR-6779-5p
- hsa-miR-6124
- hsa-miR-6511b-5p
- hsa-miR-4762-3p
- hsa-miR-411-3p
- hsa-miR-3192-5p
- hsa-miR-3192-3p
- hsa-miR-30b-3p
- hsa-miR-6811-5p
- hsa-miR-548h-3p
- hsa-miR-6847-3p
- hsa-miR-3132
- hsa-miR-6773-5p
- hsa-miR-665
- hsa-miR-6788-5p
- hsa-miR-4728-5p
- hsa-let-7e-5p
- hsa-miR-6755-5p
- hsa-miR-3938
- hsa-miR-6086
- hsa-miR-26a-5p
- hsa-miR-4748
- hsa-miR-211-5p
- hsa-miR-24-3p
- hsa-miR-379-3p
- hsa-miR-4502
- hsa-miR-3689c
- hsa-miR-7977
- hsa-miR-7162-3p
- hsa-miR-887-5p
- hsa-miR-6134
- hsa-miR-4293
- hsa-miR-4649-3p
- hsa-miR-342-3p
- hsa-miR-2467-3p
- hsa-miR-1228-3p
- hsa-miR-650
- hsa-miR-335-5p
- hsa-miR-4524b-3p
- hsa-miR-3612
- hsa-miR-3171
- hsa-miR-1910-3p

microRNA set: malonyl-CoA catabolic process (GO:2001294)
